# short QT syndrome

Organism: Caenorhabditis elegans
Source: Alliance of Genome Resources disease annotations
Evidence codes: IEA electronic annotation

A heart conduction disease that is characterized by heart arrhythmia defined as a short QT interval on an EKG (less than 300 ms) that does not significantly change with heart rate, tall and peaked T waves, and a structurally normal heart.

Associated genes (4):
- irk-2 (Inward rectifier potassium channel irk-1): implicated via orthology, IEA based on KCNJ2 (Hsa)
- abts-4 (Anion exchange protein): implicated via orthology, IEA based on SLC4A3 (Hsa), slc4a3 (Dre)
- unc-103 (Cyclic nucleotide-binding domain-containing protein;Potassium voltage-gated channel unc-103): implicated via orthology, IEA based on KCNH2 (Hsa), Kcnh2 (Mmu), kcnh6a (Dre)
- kqt-3 (Potassium voltage-gated channel subfamily KQT member 1): implicated via orthology, IEA based on KCNQ1 (Hsa)

Identifier: DOID:0050793
Parent terms: is a heart conduction disease; is a syndrome; is a Cardiac Arrhythmias
